# HCV coinfection

Organism: Homo sapiens
Source: DisGeNET, all sources
Class: Disease or Syndrome

Score below 0.1, mostly text-mined (37):
IFNL3 FBL GPT CNR2 IFNA1 IFNA13 IL2 SLC17A5 ALB BACH1 CD69 CHAT CRP FABP1 FABP2 HMOX1 IL2RA IL6 IL15 IL17A IL18 CXCL10 ISG20 LBP MBL2
ABCB1 CCL5 STAT1 MASP2 IL22 FOXP3 TLR7 TM6SF2 IL21 BRIP1 MIR122 MIR21

UMLS: C1698259
